GO term: molecular adaptor activity
Species: Xenopus laevis
Database: Gene Ontology annotations
Description: The binding activity of a molecule that brings together two or more molecules through a selective, non-covalent, often stoichiometric interaction, permitting those molecules to function in a coordinated way.
Identifier: GO:0060090
Synonyms: binding, bridging
Parent terms: is a molecular_function
Child terms with annotated genes: protein-macromolecule adaptor activity (141); membrane-membrane adaptor activity (2)
Aspect: molecular function
Evidence codes: IEA electronic annotation; ISS sequence or structural similarity

Genes annotated directly (4):
- lamtor2.L (late endosomal/lysosomal adaptor, MAPK and MTOR activator 2 L homeolog): contributes to, ISS | enables, IEA
- lamtor2.S (late endosomal/lysosomal adaptor, MAPK and MTOR activator 2 S homeolog): contributes to, ISS | enables, IEA
- mtmr4.L (myotubularin related protein 4 L homeolog): enables, ISS; IEA
- tbc1d31.L (TBC1 domain family member 31 L homeolog): enables, ISS; IEA

Genes annotated directly: enables, IEA (15):
- rragd.S (Ras related GTP binding D S homeolog)
- nherf1.S (NHERF family PDZ scaffold protein 1S homeolog)
- nherf1.L (NHERF family PDZ scaffold protein 1 L homeolog)
- sav1.L (salvador family WW domain containing protein 1 L homeolog)
- mtmr4.S (myotubularin related protein 4 S homeolog)
- akap9.S (A-kinase anchoring protein 9 S homeolog)
- tradd.L (TNFRSF1A-associated via death domain L homeolog)
- sav1.S (salvador family WW domain containing protein 1 S homeolog)
- ecpas.L (Ecm29 proteasome adaptor and scaffold L homeolog)
- mtmr3.L (myotubularin related protein 3 homeolog L)
- nherf2.S (NHERF family PDZ scaffold protein 2 S homeolog)
- rragd.L (Ras related GTP binding D L homeolog)
- mtmr3.S (myotubularin related protein 3 homeolog S)
- rragc.S (Ras related GTP binding C S homeolog)
- pcnt.L (pericentrin L homeolog)

Genes annotated directly: contributes to, ISS (4):
- lamtor1.S (late endosomal/lysosomal adaptor, MAPK and MTOR activator 1 S homeolog)
- lamtor3.L (late endosomal/lysosomal adaptor, MAPK and MTOR activator 3 L homeolog)
- lamtor3l.L (late endosomal/lysosomal adaptor, MAPK and MTOR activator 3 like L homeolog)
- lamtor5.S (late endosomal/lysosomal adaptor, MAPK and MTOR activator 5 S homeolog)

Further genes annotated to more specific terms (142):
stx5.S, dcaf13.L, ints4.L, ythdf2.L, stx3.L, bicd1.S, crk.L, suv39h1.L, ybx1.L, spsb1.S, ankrd13a.S, baz2a.L, appbp2.L, uhrf1.S, sike1.L, sh2b1.L, ppp2r2d.S, fmr1.S, ap1s2.L, hnrnpc.L, stx16.S, lrrc58.S, sh2b2.L, qtrt2.L, mbtd1.L,
dcaf12.L, crk.S, stx6.L, sec22b.S, gosr2.S, ythdc1.L, klhdc2.L, sh2b3.L, bicd2.L, spsb4.L, ythdf1.L, fscn1.S, ints6.S, ythdf3.L, ap1s3.L, fxr1.L, vti1a.L, ythdf2.S, ankrd13a.L, stx2.L, fem1b.S, dcaf12.S, ankrd13b.S, ap2a1.L, stx18.S,
dnmt1.L, gosr2.L, alyref.L, skp2.L, smdt1.S, pwwp2a.S, fbxl20.S, rapsn.L, irs1.S, sh2b3.S, stx6.S, stx16.L, mapkap1.L, ap2s1.L, traf2.L, spsb3.L, ndc80.S, zmynd11.L, ap1s1.L, ap2a2.L, XB5896658.S, tp53bp1.L, appbp2.S, nme3.L, fxr1.S,
pef1.L, ankrd13b.L, stx11.L, brd9.L, faf2.L, stx11.S, fscn1.L, zw10.L, sec22b.L, zmynd8.S, ap1s2.S, klhl25.L, fscn2.L, vti1b.S, dnmt1.S, sarm1.L, nme3.S, stx4.L, sh3rf1.S, alkbh5.L, faf2.S, bnip1.S, mapkap1.S, akirin2.S, spsb1.L,
ythdf1.S, dcaf13.S, vti1a.S, baiap2.L, sh2b2.S, tp53.L, fem1c.L, ppp1r10.S, bicd1.L, stx18.L, ints6l.L, sarm1.S, wdr73.L, fmr1.L, ap1s3.S, zmynd11.S, ints6.L, tdrd3.L, stx1b.L, fscn2.S, fbxl20.L, fbxo31.L, rag2.S, spsb4.S, ythdf3.S,
stx1a.L, rapsn.S, stx5.L, ap1s1.S, ythdc2.L, mapk8ip3.L, atp1b1.S, lrwd1.L, stx12.L, setdb1.L, fem1b.L, bicd2.S, nbn.L, topbp1.L, fbxo31.S, bnip1.L, spag9.S
